Organism: Caenorhabditis elegans
Source: WormBase anatomy annotations

Genes expressed here (1):
- mab-5 (Homeobox protein mab-5): WBPaper00001798

Structure: P9.ap
post-embryonic cell of pedigree P9.ap
Identifier: WBbt:0007273
Parent terms: is a post-embryonic cell
